Organism: Mus musculus
Source: miEAA, GO Annotations indirect mature

microRNAs (5):
- mmu-miR-30e-5p
- mmu-miR-362-5p
- mmu-miR-15a-5p
- mmu-miR-340-5p
- mmu-miR-17-5p

microRNA set: zeta DNA polymerase complex (GO:0016035)
